microRNA set: ATG10
Species: Homo sapiens
Database: miEAA, miRTarBase mature

microRNAs (29):
hsa-miR-130b-5p, hsa-miR-181a-5p, hsa-miR-192-5p, hsa-miR-215-5p, hsa-miR-216b-3p, hsa-miR-3198, hsa-miR-329-3p, hsa-miR-342-3p, hsa-miR-362-3p, hsa-miR-3680-5p, hsa-miR-382-5p, hsa-miR-383-5p, hsa-miR-3919, hsa-miR-3941, hsa-miR-4309, hsa-miR-4639-3p, hsa-miR-4753-3p, hsa-miR-4756-3p, hsa-miR-4772-5p, hsa-miR-4789-3p, hsa-miR-603, hsa-miR-653-5p, hsa-miR-6794-3p, hsa-miR-6817-3p, hsa-miR-6873-3p,
hsa-miR-7110-3p, hsa-miR-7850-5p, hsa-miR-8485, hsa-miR-9-5p
